Organism: Danio rerio
Source: FishEnrichr library Phenotype GeneRIF Predicted zscore
Set type: genes predicted for the term from their co-expression with genes already linked to it

Genes (75):
nppb tfap2a pitx3 fgf3 popdc2 evx2 mab21l1 hspb7 en2a mylk3 meis1b gap43 pax6a zeb1b rax gbx2 nr2f2 otpb tbx2a cnbpb msrb3 six3b gnrh3 opn1lw2 rnf207b
ewsr1a actc2 cdh2 fus ptger4a gata5 fezf2 lrrc39 tnnt2a pou3f2b chrna6 rho esr1 irx4a slit3 rps19 cmlc1 gpib six7 ntn1b myf5 tshz3b six6b nr2f1a hoxd4a
meox1 myod1 calb2b opn1sw2 ebf3a isl2a nppa jam3b nme2a tbx20 pax6b otx2b alcama hmx1 hoxb8a bmp10 phox2bb gata2a bhlhe22 rpl36 gata3 vsx1 six1b kcnh6a elovl4b

Set: sinoatrial node
